DNA Replication WP451
Danio rerio, FishEnrichr library WikiPathways 2018

Set type: genes taking part in a curated pathway

Genes (35):
pole, mcm10, orc3, cdk2, mcm2, pola1, pold1, prim1, rpa1, cdt1, rfc1, prim2, mcm4, rpa3, gmnn, rfc3, rfc5, mcm6, orc5, uba52, orc1, cdc7, orc4, rpa2, orc6,
cdc6, rfc2, cdc45, pold3, pola2, mcm3, ubc, pold2, mcm5, pcna
